Organism: Homo sapiens
Source: Blood transcription modules (Li and others, 2014)

Genes (10):
AKAP12, ARHGEF12, BEX3, BLNK, CAMK2D, GEM, KIT, PNOC, PRKCE, SOCS2

Module: enriched for promoter motif NATCACGTGAY (putative SREBF1 targets) (M178)
